Organism: Pseudomonas aeruginosa PAO1
Source: Gene Ontology annotations
Aspect: biological process
Evidence codes: IEA electronic annotation

Genes annotated directly (1):
- PA0021 (hypothetical protein): involved in, IEA

Further genes annotated to more specific terms (1):
PA2984

GO term: DNA-mediated transformation
The direct uptake and incorporation of exogenous genetic material (DNA or RNA) into a cell from its surroundings through the cell envelope.
Identifier: GO:0009294
Synonyms: DNA mediated transformation
Parent terms: is a horizontal gene transfer
Child terms with annotated genes: establishment of competence for transformation (1)
